Organism: Saccharomyces cerevisiae
Source: YeastEnrichr library GO Biological Process 2018
Set type: genes annotated to a Gene Ontology biological process

Genes (9):
DPM1, OST3, PMT1, PMT2, PMT3, PMT4, PMT5, PMT6, ROT1

Set: protein O-linked mannosylation (GO:0035269)
